# negative regulation of T-helper 17 type immune response

Organism: Mus musculus
Source: Gene Ontology annotations
Aspect: biological process
Evidence codes: IGI genetic interaction; IMP mutant phenotype

Any process that stops, prevents or reduces the frequency, rate or extent of T-helper 17 type immune response.

Genes annotated directly (2):
- Smad7 (SMAD family member 7): involved in, IMP PMID:25642768
- Il27ra (interleukin 27 receptor, alpha): involved in, IGI with Ldlr (occurs in T-helper 17 cell; happens during artery morphogenesis) PMID:22927332

Further genes annotated to more specific terms (16):
Ascl2 Il4 Tnfsf18 Lgals1 Pf4 Rc3h2 Stat5a Tbx21 Rc3h1 Zbtb7b Il2 Cd69 Foxp3 Zc3h12a Jak3 Loxl3

Identifier: GO:2000317
Synonyms: negative regulation of Th17 immune response
Parent terms: is a negative regulation of adaptive immune response based on somatic recombination of immune receptors built from immunoglobulin superfamily domains; is a regulation of T-helper 17 type immune response
Regulates: negatively regulates T-helper 17 type immune response
Child terms with annotated genes: negative regulation of T-helper 17 cell differentiation (17)
